GO term: external genitalia morphogenesis
Species: Rattus norvegicus
Database: Gene Ontology annotations
Description: The process in which the anatomical structures of the external genitalia are generated and organized. The external genitalia are the outer sex organs, such as the penis or vulva in mammals.
Identifier: GO:0035261
Parent terms: is a genitalia morphogenesis
Aspect: biological process
Evidence codes: IEA electronic annotation; ISO sequence orthology

Genes annotated directly (2):
- Lrp6 (LDL receptor related protein 6): acts upstream of or within, ISO
- Nipbl (NIPBL, cohesin loading factor): involved in, IEA; ISO
